# sulfur amino acid catabolic process

Organism: Macaca mulatta
Source: Gene Ontology annotations
Aspect: biological process
Evidence codes: IEA electronic annotation

The chemical reactions and pathways resulting in the breakdown of amino acids containing sulfur.

Genes annotated directly (2):
- MPST (mercaptopyruvate sulfurtransferase): involved in, IEA
- TST (thiosulfate sulfurtransferase): involved in, IEA

Further genes annotated to more specific terms (5):
- AGXT (alanine--glyoxylate aminotransferase)
- BLMH (bleomycin hydrolase)
- CDO1 (cysteine dioxygenase type 1)
- MAT1A (methionine adenosyltransferase 1A)
- MTRR (5-methyltetrahydrofolate-homocysteine methyltransferase reductase)

Identifier: GO:0000098
Synonyms: sulfur amino acid breakdown; sulfur amino acid catabolism; sulfur amino acid degradation; sulphur amino acid catabolic process; sulphur amino acid catabolism
Parent terms: is a sulfur amino acid metabolic process; is a sulfur compound catabolic process; is a carboxylic acid catabolic process
Child terms with annotated genes: L-methionine catabolic process (1); L-cysteine catabolic process (2); L-homocysteine catabolic process (2)
